# body wall musculature (part 1 of 4)

Organism: Caenorhabditis elegans
Source: Alliance of Genome Resources curated wild-type expression

Longitudinal bands of muscle cells surrounding animal body, with one band running in each quadrant of the body, regulated contraction and relaxation of these muscles cause locomotion.

Genes expressed here (1250):
- aak-2: (Nematoda Life Stage, in situ reporter) PMID:18408008; (Nematoda Life Stage, in situ reporter) PMID:36653384; 1 more
- aakb-1: (Nematoda Life Stage, in situ reporter) PMID:24516399
- aakg-3: (Nematoda Life Stage, in situ reporter) PMID:17848203
- aakg-4: (Nematoda Life Stage, in situ reporter) PMID:24516399
- aat-9: (Nematoda Life Stage, in situ reporter) PMID:15364921
- abce-1: (Nematoda Life Stage, in situ reporter) PMID:15338614
- abcf-3: (Nematoda Life Stage, in situ reporter) PMID:25101958
- abf-1: (Nematoda Life Stage, in situ reporter) PMID:11772394
- abts-1: (Nematoda Life Stage, in situ reporter) PMID:15814591; (Nematoda Life Stage, in situ reporter) PMID:21427702
- acbp-3: (Nematoda Life Stage, in situ reporter) PMID:21539519
- acdh-2: (Nematoda Life Stage, in situ reporter) PMID:20461074
- ace-1: (Nematoda Life Stage, in situ reporter) PMID:10438595
- ace-3: (Nematoda Life Stage, in situ reporter) PMID:16806153; (Nematoda Life Stage, in situ reporter) PMID:12911746
- ace-4: (Nematoda Life Stage, in situ reporter) PMID:16806153
- acl-14: (Nematoda Life Stage, in situ reporter) PMID:15338614
- acl-2: (Nematoda Life Stage, in situ reporter) PMID:15338614
- acl-4: (Nematoda Life Stage, in situ reporter) PMID:15338614
- acl-5: (Nematoda Life Stage, in situ reporter) PMID:15338614
- acl-8: (Nematoda Life Stage, in situ reporter) PMID:15338614
- acr-15: (Nematoda Life Stage, in situ reporter) PMID:17081982
- acr-16: (Nematoda Life Stage, in situ reporter) PMID:15917232; (Nematoda Life Stage, in situ reporter) PMID:21423722; 1 more
- acr-23: (Nematoda Life Stage, in situ reporter) PMID:24212673; (Nematoda Life Stage, in situ reporter) PMID:23950710
- acr-8 (AcetylCholine Receptor): (Nematoda Life Stage, in situ reporter) PMID:15917232; (Nematoda Life Stage, in situ reporter) PMID:15990870; 1 more
- acs-13 (Long-chain-fatty-acid--CoA ligase): (Nematoda Life Stage, in situ reporter) PMID:15338614
- acs-2: (Nematoda Life Stage, in situ reporter) PMID:15719061
- act-1: (Nematoda Life Stage, RNA in situ) PMID:7607073; (Nematoda Life Stage, in situ reporter) PMID:20215469
- act-2: (Nematoda Life Stage, in situ reporter) PMID:16407404
- act-3: (Nematoda Life Stage, in situ reporter) PMID:15338614
- act-4 (Actin;Actin-4): (Nematoda Life Stage, in situ reporter) PMID:8406009
- acy-1: (Nematoda Life Stage, in situ reporter) PMID:9526004; (Nematoda Life Stage, in situ reporter) PMID:9724641
- adah-1: (Nematoda Life Stage, in situ reporter) PMID:15338614
- adh-1: (adult Ce, expression assay) PMID:36805847
- adk-1: (Nematoda Life Stage, in situ reporter) PMID:15338614
- adr-1: (Nematoda Life Stage, in situ reporter) PMID:32314960
- adss-1: (Nematoda Life Stage, in situ reporter) PMID:15338614
- adt-1: (Nematoda Life Stage, in situ reporter) PMID:11997343
- aex-1: (Nematoda Life Stage, in situ reporter) PMID:11804572
- ags-3: (Nematoda Life Stage, in situ reporter) PMID:21832186
- agxt-1: (Nematoda Life Stage, in situ reporter) PMID:15338614
- aip-1: (Nematoda Life Stage, in situ reporter) PMID:26828939
- aipl-1: (Nematoda Life Stage, in situ reporter) PMID:21551072
- aipr-1: (Nematoda Life Stage, in situ reporter) PMID:29123133
- akir-1 (Akirin): (Nematoda Life Stage, in situ reporter) PMID:15338614
- aldo-1: (Nematoda Life Stage, in situ reporter) PMID:15338614; (Nematoda Life Stage, in situ reporter) PMID:21611156
- alg-1: (Nematoda Life Stage, expression assay) PMID:36790166; (Nematoda Life Stage, in situ reporter) PMID:15338614; 1 more
- alg-2: (Nematoda Life Stage, in situ reporter) PMID:22448270; (Nematoda Life Stage, expression assay) PMID:36790166
- algn-5: (Nematoda Life Stage, in situ reporter) PMID:15338614
- alh-6: (Nematoda Life Stage, in situ reporter) PMID:15338614
- alkb-8: (Nematoda Life Stage, in situ reporter) PMID:30338756
- alp-1: (Nematoda Life Stage, in situ reporter) PMID:16278882; (Nematoda Life Stage, immunohistochemistry) PMID:19261811
- ampd-1: (Nematoda Life Stage, in situ reporter) PMID:15338614
- amph-1: (Nematoda Life Stage, in situ reporter) PMID:19915558
- anc-1: (Nematoda Life Stage, in situ reporter) PMID:12169658
- angl-1: (Nematoda Life Stage, in situ reporter) PMID:28108553
- anmt-1: (Nematoda Life Stage, in situ reporter) PMID:21611156; (Nematoda Life Stage, in situ reporter) PMID:15338614
- anmt-3: (Nematoda Life Stage, in situ reporter) PMID:17848203
- ant-1.1: (Nematoda Life Stage, in situ reporter) PMID:18498090
- ant-1.2 (ADP/ATP translocase): (Nematoda Life Stage, in situ reporter) PMID:18498090
- ant-1.4: (Nematoda Life Stage, in situ reporter) PMID:18498090
- apa-2: (Nematoda Life Stage, in situ reporter) PMID:16049479
- apm-3: (Nematoda Life Stage, in situ reporter) PMID:15338614
- arf-1: (Nematoda Life Stage, in situ reporter) PMID:15338614; (Nematoda Life Stage, in situ reporter) PMID:15576487
- arf-5: (Nematoda Life Stage, in situ reporter) PMID:15576487
- arf-6: (Nematoda Life Stage, in situ reporter) PMID:15576487
- ari-1.1: (Nematoda Life Stage, in situ reporter) PMID:15338614; (Nematoda Life Stage, in situ reporter) PMID:16457801
- arl-8: (Nematoda Life Stage, in situ reporter) PMID:15338614
- arr-1 (Beta-arrestin arr-1): (Nematoda Life Stage, in situ reporter) PMID:15338614
- arrd-15: (Nematoda Life Stage, expression assay) PMID:37869480
- asd-1: (Nematoda Life Stage, in situ reporter) PMID:17923701
- asd-2: (Nematoda Life Stage, in situ reporter) PMID:18230701
- asm-1: (Nematoda Life Stage, in situ reporter) PMID:15338614
- atf-7: (Nematoda Life Stage, in situ reporter) PMID:23586691
- atg-13 (Autophagy-related protein 13 homolog): (Nematoda Life Stage, in situ reporter) PMID:19377305
- atg-16.1: (Nematoda Life Stage, in situ reporter) PMID:24185444
- atg-16.2: (Nematoda Life Stage, in situ reporter) PMID:24185444
- atg-18: (adult Ce, in situ reporter) PMID:31204564; (larva Ce, in situ reporter) PMID:31204564; 1 more
- atg-2: (Nematoda Life Stage, in situ reporter) PMID:15338614
- atg-3: (Nematoda Life Stage, in situ reporter) PMID:15338614
- atgl-1 (PNPLA domain-containing protein;Patatin-like phospholipase domain-containing protein atgl-1): (Nematoda Life Stage, in situ reporter) PMID:15338614
- atn-1: (Nematoda Life Stage, in situ reporter) PMID:15338614
- atp-1: (Nematoda Life Stage, in situ reporter) PMID:15338614
- atp-2: (Nematoda Life Stage, in situ reporter) PMID:15338614
- atp-3: (Nematoda Life Stage, in situ reporter) PMID:15338614
- atx-2: (Nematoda Life Stage, in situ reporter) PMID:11303786
- atx-3: (Nematoda Life Stage, in situ reporter) PMID:17234717; (Nematoda Life Stage, in situ reporter) PMID:15338614
- azyx-1: (L4 larva Ce, in situ reporter) PMID:37713439; (adult Ce, in situ reporter) PMID:37713439
- B0272.3: (Nematoda Life Stage, in situ reporter) PMID:15338614
- bcat-1: (Nematoda Life Stage, in situ reporter) PMID:21611156; (Nematoda Life Stage, in situ reporter) PMID:15338614
- bet-1 (Bromodomain-containing protein bet-1): (Nematoda Life Stage, in situ reporter) PMID:15338614
- bicd-1: (Nematoda Life Stage, in situ reporter) PMID:21205795; (Nematoda Life Stage, in situ reporter) PMID:24098140
- bkip-1: (Nematoda Life Stage, in situ reporter) PMID:21148004
- bpnt-1: (Nematoda Life Stage, in situ reporter) PMID:15338614
- bre-1: (Nematoda Life Stage, in situ reporter) PMID:15338614
- btbd-10: (Nematoda Life Stage, in situ reporter) PMID:15338614
- C01G6.4: (Nematoda Life Stage, in situ reporter) PMID:17612406
- C03A3.2: (Nematoda Life Stage, in situ reporter) PMID:15338614
- C05C10.3: (Nematoda Life Stage, in situ reporter) PMID:15338614
- C05D11.5: (Nematoda Life Stage, in situ reporter) PMID:15338614
- C08B6.8: (Nematoda Life Stage, in situ reporter) PMID:15338614
- C09E9.1: (Nematoda Life Stage, in situ reporter) PMID:15338614
- C10G8.8: (Nematoda Life Stage, in situ reporter) PMID:15338614
- C11D2.4: (Nematoda Life Stage, in situ reporter) PMID:15338614
- C16C10.4: (Nematoda Life Stage, in situ reporter) PMID:15338614
- C17H12.11: (Nematoda Life Stage, in situ reporter) PMID:15338614
- C18B2.3: (Nematoda Life Stage, in situ reporter) PMID:17848203
- C18F10.7: (Nematoda Life Stage, in situ reporter) PMID:15338614
- C24B5.4: (Nematoda Life Stage, in situ reporter) PMID:17244357
- C29F5.1: (Nematoda Life Stage, in situ reporter) PMID:21611156; (Nematoda Life Stage, in situ reporter) PMID:19543383
- C32F10.8: (Nematoda Life Stage, in situ reporter) PMID:15338614
- C33A11.2: (Nematoda Life Stage, in situ reporter) PMID:24098140
- C34F6.10 (Fibronectin type-III domain-containing protein): (adult Ce, in situ reporter) PMID:20226563; (larva Ce, in situ reporter) PMID:20226563; 1 more
- C36C5.14: (larva Ce, in situ reporter) PMID:20226563; (adult Ce, in situ reporter) PMID:20226563
- C37C3.2: (Nematoda Life Stage, in situ reporter) PMID:15338614
- C41D11.3: (Nematoda Life Stage, in situ reporter) PMID:24098140
- C46F11.5: (Nematoda Life Stage, in situ reporter) PMID:11997343
- C46G7.2: (3-fold embryo Ce, in situ reporter) PMID:20226563; (adult Ce, in situ reporter) PMID:20226563; 2 more
- C46H11.6: (Nematoda Life Stage, in situ reporter) PMID:17134856
- C49A1.10: (Nematoda Life Stage, in situ reporter) PMID:15574824
- C50D2.7: (Nematoda Life Stage, in situ reporter) PMID:15338614
- C56G2.4: (Nematoda Life Stage, in situ reporter) PMID:15338614
- cah-4: (Nematoda Life Stage, in situ reporter) PMID:19648295; (Nematoda Life Stage, in situ reporter) PMID:22245567
- cah-5: (Nematoda Life Stage, in situ reporter) PMID:22245567
- cal-4: (Nematoda Life Stage, in situ reporter) PMID:15338614
- calm-1: (Nematoda Life Stage, in situ reporter) PMID:23223309
- calu-1: (adult Ce, in situ reporter) PMID:36979156; (Nematoda Life Stage, in situ reporter) PMID:21611156; 3 more
- calu-2: (Nematoda Life Stage, in situ reporter) PMID:18284693
- cam-1: (Nematoda Life Stage, in situ reporter) PMID:10556063; (Nematoda Life Stage, in situ reporter) PMID:10476968; 1 more
- cap-1: (Nematoda Life Stage, in situ reporter) PMID:15338614; (Nematoda Life Stage, expression assay) PMID:36897576
- cas-1: (Nematoda Life Stage, immunohistochemistry) PMID:22623720
- cat-4: (Nematoda Life Stage, in situ reporter) PMID:12135927
- catp-6: (Nematoda Life Stage, expression assay) PMID:29547664; (Nematoda Life Stage, in situ reporter) PMID:24130856
- catp-8: (Nematoda Life Stage, expression assay) PMID:32905774
- cbp-1: (Nematoda Life Stage, in situ reporter) PMID:15338614; (Nematoda Life Stage, in situ reporter) PMID:31419472
- cbpl-1: (Nematoda Life Stage, in situ reporter) PMID:15338614; (Nematoda Life Stage, in situ reporter) PMID:21611156
- cbs-1: (Nematoda Life Stage, in situ reporter) PMID:22240119; (Nematoda Life Stage, in situ reporter) PMID:15338614
- cca-1: (Nematoda Life Stage, in situ reporter) PMID:15914662
- ccch-1: (Nematoda Life Stage, in situ reporter) PMID:15338614
- ccdc-47: (Nematoda Life Stage, in situ reporter) PMID:15338614
- ccr-4: (Nematoda Life Stage, in situ reporter) PMID:16458514
- cct-1: (Nematoda Life Stage, in situ reporter) PMID:15338614
- cct-2: (Nematoda Life Stage, in situ reporter) PMID:15338614; (Nematoda Life Stage, in situ reporter) PMID:18062952
- cct-4: (Nematoda Life Stage, in situ reporter) PMID:36607310
- cct-7: (Nematoda Life Stage, in situ reporter) PMID:15338614; (Nematoda Life Stage, in situ reporter) PMID:18062952
- cdc-25.2: (Nematoda Life Stage, in situ reporter) PMID:27923661
- cdc-48.1: (Nematoda Life Stage, in situ reporter) PMID:17369820
- cdc-48.2: (Nematoda Life Stage, in situ reporter) PMID:17369820
- cdc-73: (Nematoda Life Stage, in situ reporter) PMID:15338614
- cdgs-1: (Nematoda Life Stage, in situ reporter) PMID:15338614
- ced-1: (Nematoda Life Stage, in situ reporter) PMID:11163239
- ceh-13: (Nematoda Life Stage, immunohistochemistry) PMID:10068646; (Nematoda Life Stage, in situ reporter) PMID:11820809; 1 more
- ceh-18: (Nematoda Life Stage, in situ reporter) PMID:17244357
- ceh-20 (Homeobox protein ceh-20): (Nematoda Life Stage, in situ reporter) PMID:19643105; (Nematoda Life Stage, in situ reporter) PMID:15750187
- ceh-22: (Nematoda Life Stage, in situ reporter) PMID:11783006
- ceh-34: (Nematoda Life Stage, in situ reporter) PMID:20713707; (Nematoda Life Stage, in situ reporter) PMID:17244357; 1 more
- ceh-38: (Nematoda Life Stage, in situ reporter) PMID:17244357
- ceh-39: (Nematoda Life Stage, in situ reporter) PMID:17244357
- ceh-41: (Nematoda Life Stage, in situ reporter) PMID:17244357
- ceh-6: (Nematoda Life Stage, in situ reporter) PMID:17244357
- ceh-79: (Nematoda Life Stage, in situ reporter) PMID:17244357
- ceh-88: (Nematoda Life Stage, in situ reporter) PMID:11997343; (Nematoda Life Stage, in situ reporter) PMID:17244357
- ceh-93: (Nematoda Life Stage, in situ reporter) PMID:15338614
- cex-2 (Calexcitin-2): (Nematoda Life Stage, in situ reporter) PMID:15338614
- cfim-1: (Nematoda Life Stage, in situ reporter) PMID:15338614
- cfim-2: (Nematoda Life Stage, in situ reporter) PMID:15338614
- che-11: (Nematoda Life Stage, in situ reporter) PMID:15338614
- chin-1: (Nematoda Life Stage, in situ reporter) PMID:15338614
- chn-1: (Nematoda Life Stage, in situ reporter) PMID:15135044; (Nematoda Life Stage, in situ reporter) PMID:15294159
- chup-1: (Nematoda Life Stage, in situ reporter) PMID:15338614; (Nematoda Life Stage, in situ reporter) PMID:15533247
- cids-1: (Nematoda Life Stage, in situ reporter) PMID:15338614
- cle-1: (Nematoda Life Stage, in situ reporter) PMID:11257122; (Nematoda Life Stage, immunohistochemistry) PMID:11257122
- clec-159: (Nematoda Life Stage, in situ reporter) PMID:15338614
- clh-2 (Chloride channel protein): (Nematoda Life Stage, in situ reporter) PMID:11078724
- clh-6: (Nematoda Life Stage, in situ reporter) PMID:11078724; (adult Ce, in situ reporter) PMID:37058288; 2 more
- clhm-1 (Calcium homeostasis modulator protein): (Nematoda Life Stage, in situ reporter) PMID:23884934
- clik-1: (Nematoda Life Stage, expression assay) PMID:37792405
- clp-1: (Nematoda Life Stage, in situ reporter) PMID:22479198
- clp-4: (Nematoda Life Stage, in situ reporter) PMID:22479198
- clr-1: (Nematoda Life Stage, expression assay) PMID:28634272
- cnb-1: (Nematoda Life Stage, in situ reporter) PMID:12221132; (Nematoda Life Stage, in situ reporter) PMID:15359118; 1 more
- cnnm-1 (Metal transporter cnnm-1): (Nematoda Life Stage, in situ reporter) PMID:27564576
- cnnm-3: (Nematoda Life Stage, in situ reporter) PMID:15338614; (Nematoda Life Stage, in situ reporter) PMID:27564576
- cnt-2: (Nematoda Life Stage, in situ reporter) PMID:15338614
- col-99: (larva Ce, in situ reporter) PMID:29550247; (L2 larva Ce, in situ reporter) PMID:26667623; 1 more
- copa-1: (Nematoda Life Stage, in situ reporter) PMID:15338614
- copb-1: (Nematoda Life Stage, in situ reporter) PMID:15338614
- copd-1 (putative coatomer subunit delta): (Nematoda Life Stage, in situ reporter) PMID:15338614
- cox-17: (Nematoda Life Stage, in situ reporter) PMID:15338614
- cox-6A: (Nematoda Life Stage, in situ reporter) PMID:15338614
- cox-6C (Mitochondrial cytochrome c oxidase subunit VIc/VIIs domain-containing protein): (larva Ce, in situ reporter) PMID:20226563; (adult Ce, in situ reporter) PMID:20226563; 1 more
- cpb-3: (Nematoda Life Stage, in situ reporter) PMID:15338614
- cpn-3: (Nematoda Life Stage, in situ reporter) PMID:21611156; (Nematoda Life Stage, in situ reporter) PMID:17848203
- cpna-1: (Nematoda Life Stage, immunohistochemistry) PMID:23283987
- cpna-2: (Nematoda Life Stage, in situ reporter) PMID:15338614
- cpsf-2 (putative cleavage and polyadenylation specificity factor subunit 2): (Nematoda Life Stage, in situ reporter) PMID:15338614
- cpt-1: (Nematoda Life Stage, in situ reporter) PMID:15338614
- cra-1: (Nematoda Life Stage, in situ reporter) PMID:15338614
- crh-2: (Nematoda Life Stage, in situ reporter) PMID:23586691
- cri-2: (Nematoda Life Stage, in situ reporter) PMID:17848203; (Nematoda Life Stage, in situ reporter) PMID:15338614
- crld-1: (Nematoda Life Stage, expression assay) PMID:30407909
- crn-7: (larva Ce, in situ reporter) PMID:19809494
- crt-1: (Nematoda Life Stage, in situ reporter) PMID:11580896; (Nematoda Life Stage, in situ reporter) PMID:17651753; 1 more
- csk-1: (Nematoda Life Stage, in situ reporter) PMID:19210548; (Nematoda Life Stage, in situ reporter) PMID:12527374
- csn-5: (Nematoda Life Stage, in situ reporter) PMID:15338614
- csnk-1: (Nematoda Life Stage, in situ reporter) PMID:37099597
- csq-1: (Nematoda Life Stage, in situ reporter) PMID:10340480; (Nematoda Life Stage, in situ reporter) PMID:11058082; 2 more
- cth-2: (Nematoda Life Stage, in situ reporter) PMID:15338614; (Nematoda Life Stage, in situ reporter) PMID:21611156
- ctn-1: (Nematoda Life Stage, in situ reporter) PMID:20700105; (Nematoda Life Stage, in situ reporter) PMID:20865173
- cts-1 (putative citrate synthase, mitochondrial): (Nematoda Life Stage, in situ reporter) PMID:15338614
- ctsa-1.1: (Nematoda Life Stage, in situ reporter) PMID:15338614
- cul-3: (Nematoda Life Stage, in situ reporter) PMID:15338614
- cup-5: (Nematoda Life Stage, in situ reporter) PMID:15338614; (Nematoda Life Stage, in situ reporter) PMID:31645592
- cwc-15: (Nematoda Life Stage, in situ reporter) PMID:15338614; (Nematoda Life Stage, in situ reporter) PMID:21611156
- cwn-1: (Nematoda Life Stage, RNA in situ) PMID:21653614; (Nematoda Life Stage, in situ reporter) PMID:23879250; 3 more
- cwn-2: (Nematoda Life Stage, in situ reporter) PMID:16930586; (Nematoda Life Stage, RNA in situ) PMID:21653614; 4 more
- cyc-2.1: (Nematoda Life Stage, in situ reporter) PMID:23804750
- cyk-1: (Nematoda Life Stage, in situ reporter) PMID:22753896
- cyn-4: (Nematoda Life Stage, in situ reporter) PMID:9803414
- cyn-5: (Nematoda Life Stage, in situ reporter) PMID:15338614
- cyp-29A2: (Nematoda Life Stage, in situ reporter) PMID:15338614
- cyp-36A1: (Nematoda Life Stage, in situ reporter) PMID:30010540
- cysl-1: (Nematoda Life Stage, in situ reporter) PMID:22405203
- D2007.1: (Nematoda Life Stage, in situ reporter) PMID:17848203
- D2007.2: (Nematoda Life Stage, in situ reporter) PMID:15338614
- D2045.9: (Nematoda Life Stage, in situ reporter) PMID:15338614
- daf-12: (Nematoda Life Stage, in situ reporter) PMID:10859169
- daf-15: (Nematoda Life Stage, in situ reporter) PMID:15253933
- daf-16: (fully-elongated embryo Ce, expression assay) PMID:36284093; (adult Ce, expression assay) PMID:36284093; 10 more
- daf-18: (Nematoda Life Stage, in situ reporter) PMID:16153634
- daf-19 (RFX-like transcription factor daf-19): (Nematoda Life Stage, in situ reporter) PMID:17244357
- daf-2: (all stages Ce, expression assay) PMID:36284093
- daf-22: (Nematoda Life Stage, in situ reporter) PMID:19174521
- daf-4 (Cell surface receptor daf-4;Serine/threonine-protein kinase receptor;receptor protein serine/threonine kinase): (Nematoda Life Stage, in situ reporter) PMID:10887089
- daf-41: (Nematoda Life Stage, in situ reporter) PMID:25830239; (Nematoda Life Stage, in situ reporter) PMID:21611156; 1 more
- dao-5: (Nematoda Life Stage, in situ reporter) PMID:15338614
- dapk-1: (Nematoda Life Stage, in situ reporter) PMID:15338614
- dbl-1: (Nematoda Life Stage, in situ reporter) PMID:10021351
- dbt-1: (Nematoda Life Stage, in situ reporter) PMID:26683372
- dcap-1: (Nematoda Life Stage, in situ reporter) PMID:15338614
- dcp-66: (Nematoda Life Stage, in situ reporter) PMID:15338614
- dct-1: (Nematoda Life Stage, in situ reporter) PMID:25896323
- dct-6: (Nematoda Life Stage, in situ reporter) PMID:15338614
- ddl-1: (Nematoda Life Stage, in situ reporter) PMID:22265419
- ddn-1: (Nematoda Life Stage, in situ reporter) PMID:29301909
- ddo-2: (Nematoda Life Stage, in situ reporter) PMID:22393259
- ddx-17: (Nematoda Life Stage, in situ reporter) PMID:15338614
- deg-1 (Degenerin deg-1): (Nematoda Life Stage, in situ reporter) PMID:8994058
- del-9: (Nematoda Life Stage, in situ reporter) PMID:36342909
- dgk-4: (Nematoda Life Stage, in situ reporter) PMID:15338614
- dhc-1: (Nematoda Life Stage, in situ reporter) PMID:15338614
- dhhc-14: (Nematoda Life Stage, in situ reporter) PMID:17244357
- dhhc-4: (Nematoda Life Stage, in situ reporter) PMID:15338614
- dhp-2: (Nematoda Life Stage, in situ reporter) PMID:11167013
- dhs-19: (Nematoda Life Stage, in situ reporter) PMID:15338614
- did-2: (Nematoda Life Stage, in situ reporter) PMID:15338614; (Nematoda Life Stage, in situ reporter) PMID:16049479
- dig-1: (Nematoda Life Stage, in situ reporter) PMID:16887823
- dim-1: (Nematoda Life Stage, in situ reporter) PMID:12663531
- din-1: (Nematoda Life Stage, in situ reporter) PMID:15314028
- dis-3: (Nematoda Life Stage, in situ reporter) PMID:15338614
- dlat-1: (Nematoda Life Stage, in situ reporter) PMID:15338614
- dlc-1: (Nematoda Life Stage, in situ reporter) PMID:15338614; (Nematoda Life Stage, in situ reporter) PMID:21695221; 2 more
- dlc-3 (Dynein light chain): (Nematoda Life Stage, in situ reporter) PMID:21695221
- dmd-10: (Nematoda Life Stage, in situ reporter) PMID:17244357
- dmd-6: (Nematoda Life Stage, in situ reporter) PMID:23586691
- dmd-7 (DM domain-containing protein): (Nematoda Life Stage, in situ reporter) PMID:17244357
- dmd-9: (Nematoda Life Stage, in situ reporter) PMID:17244357
- dnc-2 (putative dynactin subunit 2): (Nematoda Life Stage, in situ reporter) PMID:21611156
- dnj-11: (Nematoda Life Stage, in situ reporter) PMID:15338614
- dnj-12: (Nematoda Life Stage, in situ reporter) PMID:15338614
- dnj-27: (Nematoda Life Stage, in situ reporter) PMID:23641861
- dnj-7: (Nematoda Life Stage, in situ reporter) PMID:15338614
- dnj-9: (Nematoda Life Stage, in situ reporter) PMID:15338614
- dnpp-1: (Nematoda Life Stage, in situ reporter) PMID:23427264
- dpy-19: (Nematoda Life Stage, in situ reporter) PMID:11023868
- dre-1 (F-box domain-containing protein;F-box protein dre-1): (adult Ce, in situ reporter) PMID:20226563; (larva Ce, in situ reporter) PMID:20226563; 2 more
- drl-1: (Nematoda Life Stage, in situ reporter) PMID:24655420
- drp-1: (Nematoda Life Stage, in situ reporter) PMID:10619028
- dyb-1: (Nematoda Life Stage, in situ reporter) PMID:22131396; (Nematoda Life Stage, in situ reporter) PMID:11243807
- dyc-1: (Nematoda Life Stage, in situ reporter) PMID:10996789; (Nematoda Life Stage, in situ reporter) PMID:17284674; 1 more
- dyn-1: (Nematoda Life Stage, in situ reporter) PMID:15338614
- dys-1: (Nematoda Life Stage, in situ reporter) PMID:15338614; (Nematoda Life Stage, in situ reporter) PMID:9933302
- E02D9.1: (Nematoda Life Stage, in situ reporter) PMID:15338614
- eak-7: (Nematoda Life Stage, in situ reporter) PMID:20620993
- eat-6: (Nematoda Life Stage, in situ reporter) PMID:18599311; (Nematoda Life Stage, in situ reporter) PMID:20442779
- ech-1.2: (Nematoda Life Stage, in situ reporter) PMID:15338614
- eef-1A.1 (Elongation factor 1-alpha): (Nematoda Life Stage, in situ reporter) PMID:31073019; (Nematoda Life Stage, in situ reporter) PMID:15338614
- efhd-1: (Nematoda Life Stage, in situ reporter) PMID:15338614
- egl-10: (Nematoda Life Stage, immunohistochemistry) PMID:8548815
- egl-13: (Nematoda Life Stage, in situ reporter) PMID:23671427; (Nematoda Life Stage, in situ reporter) PMID:17244357
- egl-19: (Nematoda Life Stage, in situ reporter) PMID:9321386; (Nematoda Life Stage, expression assay) PMID:37746064
- egl-20: (L1 larva Ce, in situ reporter) PMID:30106379; (Nematoda Life Stage, expression assay) PMID:30106379
- egl-38: (Nematoda Life Stage, in situ reporter) PMID:17244357
- egl-4: (Nematoda Life Stage, in situ reporter) PMID:11181837; (Nematoda Life Stage, in situ reporter) PMID:12571101
- egl-44 (TEA domain-containing protein;Transcription enhancer factor-like protein egl-44): (Nematoda Life Stage, in situ reporter) PMID:23586691
- egl-5 (Homeobox protein egl-5): (Nematoda Life Stage, immunohistochemistry) PMID:10049576
- egli-1 (Transmembrane protein 41 homolog): (Nematoda Life Stage, in situ reporter) PMID:15533247; (Nematoda Life Stage, in situ reporter) PMID:15338614
- egrh-1: (Nematoda Life Stage, immunohistochemistry) PMID:20736289
- ehbp-1: (Nematoda Life Stage, in situ reporter) PMID:20573983
- eif-1.A: (Nematoda Life Stage, in situ reporter) PMID:15338614
- eif-2Bepsilon (Translation initiation factor eIF2B subunit epsilon): (Nematoda Life Stage, in situ reporter) PMID:15338614
- eif-2gamma: (Nematoda Life Stage, in situ reporter) PMID:15338614
- eif-3.B: (Nematoda Life Stage, in situ reporter) PMID:15338614
- eif-3.E (Eukaryotic translation initiation factor 3 subunit E): (Nematoda Life Stage, in situ reporter) PMID:15338614
- eif-3.H: (Nematoda Life Stage, in situ reporter) PMID:15338614
- eif-3.L: (Nematoda Life Stage, in situ reporter) PMID:15338614
- eif-6: (Nematoda Life Stage, in situ reporter) PMID:15338614
- elo-1: (Nematoda Life Stage, in situ reporter) PMID:15338614
- elo-3 (Putative fatty acid elongase 3): (Nematoda Life Stage, in situ reporter) PMID:15338614
- elp-1: (Nematoda Life Stage, in situ reporter) PMID:19014691
- elpc-2: (Nematoda Life Stage, in situ reporter) PMID:31213517
- emb-9: (Nematoda Life Stage, in situ reporter) PMID:15338614; (Nematoda Life Stage, in situ reporter) PMID:26926673; 1 more
- emr-1 (Emerin homolog 1): (Nematoda Life Stage, in situ reporter) PMID:15338614
- emre-1: (Nematoda Life Stage, in situ reporter) PMID:15338614; (Nematoda Life Stage, in situ reporter) PMID:21611156
- enol-1: (Nematoda Life Stage, in situ reporter) PMID:15338614

Identifier: WBbt:0005813
Parent terms: is a muscular system
Child terms with annotated genes: striated muscle (30); ventral left quadrant body wall muscle (14); head muscle (200)
